# SMC loading complex

Organism: Mus musculus
Source: Gene Ontology annotations
Aspect: cellular component
Evidence codes: IEA electronic annotation; ISO sequence orthology; ISS sequence or structural similarity

A protein complex required for the loading of a structural maintenance of chromosome (SMC) complex, such as cohesin, condensin or SMC5/SMC6, onto DNA. Appears to be eukaryotically conserved.

Genes annotated directly (2):
- Mau2 (MAU2 sister chromatid cohesion factor): part of, ISS; ISO
- Nipbl (NIPBL cohesin loading factor): part of, ISS; IEA; ISO

Identifier: GO:0032116
Parent terms: is a nuclear protein-containing complex
Child terms with annotated genes: Scc2-Scc4 cohesin loading complex (2)
